Organism: Macaca mulatta
Source: Gene Ontology annotations
Aspect: molecular function
Evidence codes: IEA electronic annotation

Genes annotated directly (1):
- SIRT4 (sirtuin 4): enables, IEA

GO term: NAD-dependent protein biotinidase activity
Catalysis of the reaction: H2O + N6-biotinyl-L-lysyl-[protein] + NAD+ = 2''-O-biotinyl-ADP-D-ribose + L-lysyl-[protein] + nicotinamide.
Identifier: GO:0106420
Parent terms: is a acyltransferase activity, transferring groups other than amino-acyl groups
